# protein-cysteine S-stearoyltransferase activity

Organism: Gallus gallus
Source: Gene Ontology annotations
Aspect: molecular function
Evidence codes: IEA electronic annotation

Catalysis of the transfer of a stearoyl (systematic name, octadecanoyl) group to a sulfur atom on the cysteine of a protein molecule, in the reaction: octadecanoyl-CoA + L-cysteinyl-[protein] = CoA + S-octadecanoyl-L-cysteinyl-[protein].

Genes annotated directly (2):
- ZDHHC2 (zinc finger DHHC-type containing 2): enables, IEA
- ZDHHC6 (zinc finger DHHC-type containing 6): enables, IEA

Identifier: GO:0140439
Parent terms: is a protein-cysteine S-acyltransferase activity
